Organism: Homo sapiens
Source: Probes & Drugs

Targets (16):
- GABRA1 (gamma-aminobutyric acid type A receptor subunit alpha1): biochemical pActivity 4.92
- GABRA2 (gamma-aminobutyric acid type A receptor subunit alpha2): biochemical pActivity 4.92
- GABRA3 (gamma-aminobutyric acid type A receptor subunit alpha3): biochemical pActivity 4.92
- GABRA4 (gamma-aminobutyric acid type A receptor subunit alpha4): biochemical pActivity 4.92
- GABRA5 (gamma-aminobutyric acid type A receptor subunit alpha5): biochemical pActivity 4.92
- GABRA6 (gamma-aminobutyric acid type A receptor subunit alpha6): biochemical pActivity 4.92
- GABRB1 (gamma-aminobutyric acid type A receptor subunit beta1): biochemical pActivity 4.92
- GABRB2 (gamma-aminobutyric acid type A receptor subunit beta2): biochemical pActivity 4.92
- GABRB3 (gamma-aminobutyric acid type A receptor subunit beta3): biochemical pActivity 4.92
- GABRD (gamma-aminobutyric acid type A receptor subunit delta): biochemical pActivity 4.92
- GABRE (gamma-aminobutyric acid type A receptor subunit epsilon): biochemical pActivity 4.92
- GABRG1 (gamma-aminobutyric acid type A receptor subunit gamma1): biochemical pActivity 4.92
- GABRG2 (gamma-aminobutyric acid type A receptor subunit gamma2): biochemical pActivity 4.92
- GABRG3 (gamma-aminobutyric acid type A receptor subunit gamma3): biochemical pActivity 4.92
- GABRP (gamma-aminobutyric acid type A receptor subunit pi): biochemical pActivity 4.92
- GABRQ (gamma-aminobutyric acid type A receptor subunit theta): biochemical pActivity 4.92

Compound: PD181417
